abolished protein localization to nucleus during mating
Schizosaccharomyces pombe, PomBase single-locus phenotype annotations

A cell phenotype in which the localization of a protein to the nucleus is abolished during conjugation.

Identifier: FYPO:0006674
Synonyms: abolished protein localisation to nucleus during mating; abolished protein localization to nucleus during conjugation; protein localization to nucleus abolished during mating
Parent terms: is a abolished protein localization to nucleus

Genes whose perturbation gives this phenotype (1):
- mat2-Pi (silenced P-specific polypeptide Pi): mat2-Pidelta (deletion, microscopy) PMID:30089908
